Organism: Homo sapiens
Source: ChEA3 tissue library, retina
Content: genes co-expressed with the factor in samples of this tissue

Co-expressed genes (300):
PBX1, QTMAN, ZNF660, RASGEF1B, ZKSCAN7, UBN2, DHX36, NRXN1, ROBO2, KCNK3, KCNQ3, SRGAP3, NRCAM, RUNX1T1, ATF7IP, ADCYAP1R1, GRIK2, SECISBP2, MRPS31P5, ADAM22, SYT16, C3orf70, SCYL3, RP3-403A15.5, NUDT3,
FAM117B, BACH2, KIAA1958, RIPOR2, PAPOLG, GLCCI1, GUCY1A2, USP6NL, SRRM4, ZNF608, ZBTB37, ADGRB3, CLASP2, EPC1, TET2, CADPS, CXXC4, FUT9, SLC4A8, MYT1L, ZNF713, ZSWIM5, PTBP2, MLLT10, MAML3,
CBR4, THSD7A, GPR85, CACNA1C, ST8SIA4, SENP7, PCDHA10, ZNF605, MTX3, CSRNP3, DET1, DDHD1, ST8SIA1, SHPRH, SEMA6A, SSBP2, KANSL1L, JAKMIP2, MED28, FAXC, NR2C2, TRIM52, RP11-33B1.1, ZNF292, PPM1L,
PCDHA3, STOX2, RIMBP2, GALNT8, SLCO5A1, KMT2E, KLHL7, GPATCH2L, SEMA6D, MTHFD2L, SRSF12, CRACD, SULT1C4, STXBP5L, GRIP1, MARK1, GPM6A, NAIP, DDHD2, POU2F1, ANKS1B, RFX3, N4BP2, ZNF789, MAPKAPK5,
CEP68, CARF, ZNF141, ERC2, MAGI1, FNTA, PLCL2, ZNF354C, CNOT2, KIN, TRIM13, NRDE2, TPTE2P1, TNKS, OTUD7A, SNAPC3, ADGRL2, CEP162, TRMT10B, WDR72, CHD7, RSF1, ZC3H14, PTPRD, ZFHX4,
TMOD2, MPPED2, LRRTM2, CASD1, BCL11A, MATR3, ZEB2, ARMC8, ANGEL2, DMXL2, KCNS2, NSUN6, MBD5, LSAMP, GNG4, PLPPR1, PTPRZ1, SCRN3, CCDC88A, MDM4, TRIM9, ZNF385D, DACH1, KDM7A, RPS6KL1,
SCN3B, DAAM1, FLVCR1, BHLHE22, TMEM151B, ABCC8, NOVA1, KBTBD6, TBCK, ZNF678, TIAM2, LRCH3, GTF2I, NCKAP5, ZNF785, TUT4, ZEB1, DISP3, ZNF454, TRIM33, HECW2, NCAM1, IGSF9B, RCOR3, ZNF620,
ZMYM2, PTPRO, CCDC60, ST18, NAA16, KAT6B, RIIAD1, GRIN3A, RNF38, CAMSAP2, CCT6A3P, NDUFAF6, KIDINS220, KMT5B, ZSCAN23, FARP1, SEC61A2, PCDHB15, ACVR2B, PLEKHA6, GPRIN3, LSM11, RP11-1023L17.1, SKIDA1, PTCD2,
PPIP5K2, DISP2, NKD1, CDH7, ZNF891, USP49, ZNF33B, TRPC7, FAM184A, SLC22A23, CTNND2, TENM2, EPC2, KIF1B, POLR1HASP, ZKSCAN8, CEP97, ATAD2B, MKRN3, GTF2IRD2B, CHRM5, FAM110B, PLEKHA1, ATG2B, REV3L,
ACVR2A, PGAP1, LCORL, YAF2, NOL4, SCN2A, NBPF12, DNMT3A, GRIA2, CCNT2, TMEM132B, ZNF662, GADD45G, MAGI2, ZNF195, N4BP2L2, TTLL7, NKTR, RALGPS1, ST8SIA3, PHIP, MYO16, FAR2P2, RBFOX1, DCLK1,
BEND4, PCDHA7, ZNF704, GRIA4, EML1, CEP126, PCLO, DRAXIN, AMER2, KMT2A, MEIS1, TMEM170B, SLC35F1, C11orf87, KAT6A, LMO3, ZNF140, SUGT1, PURG, CREB1, RNF144A, PREX2, MAP1B, PDIK1L, PCDHA8,
POGZ, STAG3, BRSK2, USP42, SYT6, ZSCAN12, PTPRG, ATL1, GTF2IRD2, LRIG2, KLHL32, SEMA3G, MTCL3, ARHGEF7, ZNF138, TVP23A, DICER1, TRDMT1, EMSY, RASA4CP, NSD3, ZNF117, FAM184B, CNTN1, LRRC7

Transcription factor: SOX5 (SRY-box transcription factor 5)
